Organism: Homo sapiens
Source: Probes & Drugs

Targets (7):
- KMT2A (lysine methyltransferase 2A): biochemical pActivity 4.6
- MEN1 (menin 1): biochemical pActivity 4.6
- NPC1 (NPC intracellular cholesterol transporter 1): biochemical pActivity 6.05
- PHKA2 (phosphorylase kinase regulatory subunit alpha 2): biochemical pActivity 4.85
- PKM (pyruvate kinase M1/2): biochemical pActivity 4.8
- RAB9A (RAB9A, member RAS oncogene family): biochemical pActivity 6.0
- RORC (RAR related orphan receptor C): biochemical pActivity 4.75

Compound: TENONITROZOLE
